Von Willebrand disease type 2A
Homo sapiens, Orphanet rare diseases and associated genes

A subtype of type 2 von Willebrand disease characterized by a bleeding disorder associated with a decrease in the affinity of the Willebrand factor (VWF) for platelets and the subendothelium caused by a deficiency of high molecular weight VWF multimers. The disease manifests as mucocutaneous bleeding (menorrhagia, epistaxis, gastrointestinal hemorrhage, etc.).

Identifier: ORPHA:166084
Parent terms: is a Von Willebrand disease type 2

Associated genes (1):
- VWF (von Willebrand factor): disease-causing germline mutation(s), PMID:20301765
